# CY-208243

Organism: Homo sapiens
Source: DGIdb

Targets (10):
- CYP1A2 (cytochrome P450 family 1 subfamily A member 2): DTC
- CBFB (core-binding factor subunit beta): DTC
- EHMT2 (euchromatic histone lysine methyltransferase 2): DTC
- ALDH1A1 (aldehyde dehydrogenase 1 family member A1): DTC
- VDR (vitamin D receptor): DTC
- RUNX1 (RUNX family transcription factor 1): DTC
- APOBEC3G (apolipoprotein B mRNA editing enzyme catalytic subunit 3G): DTC
- KDM4E (lysine demethylase 4E): DTC
- CYP3A4 (cytochrome P450 family 3 subfamily A member 4): DTC
- MAPT (microtubule associated protein tau): DTC
